Organism: Homo sapiens
Source: Harmonizome dataset HMDB Metabolites of Enzymes
Set type: metabolite
Association: protein-metabolite associations by manual literature curation
Measurement: association by literature curation

Genes (34):
- PNPLA3 (patatin like domain 3, 1-acylglycerol-3-phosphate O-acyltransferase)
- APOA5 (apolipoprotein A5)
- CPT1A (carnitine palmitoyltransferase 1A)
- PNLIP (pancreatic lipase)
- LPL (lipoprotein lipase)
- PNPLA4 (patatin like domain 4, phospholipase and triacylglycerol lipase)
- DGAT2 (diacylglycerol O-acyltransferase 2)
- CETP (cholesteryl ester transfer protein)
- APOB (apolipoprotein B)
- APOE (apolipoprotein E)
- P4HB (prolyl 4-hydroxylase subunit beta)
- LIPE (lipase E, hormone sensitive type)
- MOGAT2 (monoacylglycerol O-acyltransferase 2)
- CD36 (CD36 molecule (CD36 blood group))
- DGAT1 (diacylglycerol O-acyltransferase 1)
- LIPF (lipase F, gastric type)
- MGLL (monoglyceride lipase)
- LIPG (lipase G, endothelial type)
- MOGAT3 (monoacylglycerol O-acyltransferase 3)
- PNLIPRP2 (pancreatic lipase related protein 2 (gene/pseudogene))
- APOC3 (apolipoprotein C3)
- CPT2 (carnitine palmitoyltransferase 2)
- CEL (carboxyl ester lipase)
- LIPC (lipase C, hepatic type)
- CPT1B (carnitine palmitoyltransferase 1B)
- SLC27A1 (solute carrier family 27 member 1)
- APOA1 (apolipoprotein A1)
- LIPA (lipase A, lysosomal acid type)
- MTTP (microsomal triglyceride transfer protein)
- PLB1 (phospholipase B1)
- PNLIPRP1 (pancreatic lipase related protein 1)
- MOGAT1 (monoacylglycerol O-acyltransferase 1)
- APOA4 (apolipoprotein A4)
- CES1 (carboxylesterase 1)

Gene set: TG(14:0/20:5(5Z,8Z,11Z,14Z,17Z)/20:3n6)
Link: http://www.hmdb.ca/metabolites/HMDB42859
